Organism: Xenopus laevis
Source: Alliance of Genome Resources disease annotations
Evidence codes: IEA electronic annotation

Associated genes (10):
- sncb.L (synuclein beta L homeolog): marker via orthology, IEA based on SNCB (Hsa)
- abcg2.L (ATP binding cassette subfamily G member 2 (Junior blood group) L homeolog): marker via orthology, IEA based on ABCG2 (Hsa)
- gfi1b.L (growth factor independent 1B transcription repressor L homeolog): marker via orthology, IEA based on GFI1B (Hsa)
- sncb.S (synuclein beta S homeolog): marker via orthology, IEA based on SNCB (Hsa)
- mrtfa.L (myocardin related transcription factor A L homeolog): implicated via orthology, IEA based on MRTFA (Hsa)
- ezh2.L (enhancer of zeste 2 polycomb repressive complex 2 subunit L homeolog): implicated via orthology, IEA based on EZH2 (Hsa)
- ezh2.S (enhancer of zeste 2 polycomb repressive complex 2 subunit S homeolog): implicated via orthology, IEA based on EZH2 (Hsa)
- abcg2.S (ATP binding cassette subfamily G member 2 (Junior blood group) S homeolog): marker via orthology, IEA based on ABCG2 (Hsa)
- jak3.L (Janus kinase 3 (a protein tyrosine kinase, leukocyte) L homeolog): implicated via orthology, IEA based on JAK3 (Hsa)
- mrtfa.S (myocardin related transcription factor A S homeolog): implicated via orthology, IEA based on MRTFA (Hsa)

Further genes annotated to more specific terms (2):
- gata1.L (GATA binding protein 1 L homeolog)
- gata1.S (GATA binding protein 1 S homeolog)

Disease: acute megakaryocytic leukemia
An acute myeloid leukemia that derives from blood-forming tissue in which megakaryocytes proliferate in the bone marrow and circulate in the blood in large numbers.
Identifier: DOID:8761
Synonyms: acute megakaryoblastic leukaemia, FAB M7; acute megakaryoblastic leukemia; acute megakaryoblastic leukemia, FAB M7; acute megakaryoblastic leukemias; Acute Megakaryocytic Leukemias; acute myeloid leukemia, M7
Parent terms: is a acute myeloid leukemia
Child terms with annotated genes: myeloid leukemia associated with Down Syndrome (2)
